microRNA set: podocyte cell migration (GO:0090521)
Species: Mus musculus
Database: miEAA, GO Annotations indirect mature

microRNAs (23):
mmu-miR-9-5p, mmu-miR-466k, mmu-miR-466l-5p, mmu-miR-148a-3p, mmu-miR-466m-3p, mmu-miR-362-3p, mmu-miR-329-3p, mmu-miR-466o-3p, mmu-miR-466f-3p, mmu-miR-377-3p, mmu-miR-410-3p, mmu-miR-344e-3p, mmu-miR-34b-5p, mmu-miR-466i-3p, mmu-miR-466f, mmu-miR-494-3p, mmu-miR-466i-5p, mmu-miR-15a-5p, mmu-miR-692, mmu-miR-466l-3p, mmu-miR-466d-5p, mmu-miR-344d-3p, mmu-miR-190a-5p
